Kinase: PRKCZ (protein kinase C zeta)
Species: Homo sapiens
Database: KEA3, STRING.bind library
Content: physical partners from STRING

Interacting proteins (123):
MPP7, LIN7B, NHERF2, RHOU, MIB2, MPP2, TGFBR1, RAB4A, NHERF1, UBA52, SLC39A13, CYTIP, TAMALIN, MPP4, SYNJ2BP, F11R, RAC1, PDPK1, RAC3, CTNNA1, WHRN, MPP3, FRMPD2, PAWR, PDZK1,
TRAF2, PATJ, F2RL2, GRIP1, SMURF1, TNFRSF1A, NUMB, CASK, KIAA1614, STAT3, PARD3B, RHOBTB1, TIAM1, ARHGEF18, LRRK2, RIPK1, PALS2, PIAS4, TGFBR2, TLR2, FRS2, TNF, CTNNB1, SQSTM1, RHOD,
DLG5, RICTOR, RHOG, TGFB1, TRAF6, RIPK2, NHERF4, GRID2IP, IGDCC3, TRADD, FADD, CDC42, NOS3, RHOV, RND2, LNX2, MIB1, MAPK7, KIRREL1, LIN7C, RND1, WTIP, LNX1, FKBP1A, PRKCI,
CDH1, CGN, TWF2, RHOC, MSH2, RHOA, MPP1, RHOBTB2, RHOQ, RHOBTB3, GRIP2, MAGI1, PDZD2, RHOB, PARD6A, IRAK1, PDZD11, UBC, BIRC6, LIN7A, PDZD7, RND3, A1BG-AS1, PARD6B, USH1C,
NPHS1, NTRK1, RAC2, RPS27A, MPDZ, SP1, PARD6G, RHOH, IL16, NGFR, UBB, SGK3, NGF, PARD3, LIMD1, GOPC, RHOJ, RHOF, FEZ1, PTEN, ARHGEF28, MAGI3, PALS1
